Organism: Rattus norvegicus
Source: Gene Ontology annotations
Aspect: biological process
Evidence codes: ISO sequence orthology

Genes annotated directly (1):
- Atp7a (ATPase copper transporting alpha): acts upstream of or within, ISO

Further genes annotated to more specific terms (2):
- Pnmt (phenylethanolamine-N-methyltransferase)
- Th (tyrosine hydroxylase)

GO term: epinephrine metabolic process
The chemical reactions and pathways involving epinephrine, a hormone produced by the medulla of the adrenal glands that increases heart activity, improves the power and prolongs the action of muscles, and increases the rate and depth of breathing. It is synthesized by the methylation of norepinephrine.
Identifier: GO:0042414
Synonyms: adrenaline metabolic process; adrenaline metabolism; epinephrine metabolism
Parent terms: is a catecholamine metabolic process
Child terms with annotated genes: epinephrine biosynthetic process (2)
